# DYNLL1-AS1

Organism: Homo sapiens
Source: miEAA, NPInter precursor

microRNAs (2):
hsa-mir-24-1, hsa-mir-6807
